Disease: multiple congenital anomalies-hypotonia-seizures syndrome 3
Species: Homo sapiens
Database: Alliance of Genome Resources disease annotations
Description: A multiple congenital anomalies-hypotonia-seizures syndrome that is characterized by neonatal hypotonia, lack of psychomotor development, seizures, dysmorphic features, and variable congenital anomalies involving the cardiac, urinary, and gastrointestinal systems and that has material basis in homozygous or compound heterozygous mutation in the PIGT gene on chromosome 20q13.
Identifier: DOID:0080140
Synonyms: GLYCOSYLPHOSPHATIDYLINOSITOL BIOSYNTHESIS DEFECT 7; GPIBD7; Light Fixation Seizure Syndrome; MCAHS3; M Syndrome
Parent terms: is a autosomal recessive disease; is a multiple congenital anomalies-hypotonia-seizures syndrome; is a retinitis pigmentosa; is a intellectual disability; is a Glycosylphosphatidylinositol Deficiency; is a Multiple Abnormalities
Evidence codes: IAGP association of genotype and phenotype

Associated genes (1):
- PIGT (phosphatidylinositol glycan anchor biosynthesis class T): implicated, IAGP
